Organism: Mus musculus
Source: Rat Genome Database disease ontology annotations
Evidence codes: IAGP association of genotype and phenotype; ISO sequence orthology

Genes annotated directly (1):
- Arl2bp (ADP-ribosylation factor-like 2 binding protein): IAGP from MouseDO; ISO from OMIM; ISO from ClinVar PMID:17576681

Disease: retinitis pigmentosa with or without situs inversus
A retinitis pigmentosa that has material basis in mutation in the ARL2BP gene on chromosome 16q13.
Identifier: DOID:0110419
Synonyms: ARL2BP-RELATED CONDITION; retinitis pigmentosa 82; retinitis pigmentosa 82 with or without situs inversus; RP82
Parent terms: is a autosomal recessive disease; is a retinitis pigmentosa
